Organism: Saccharomyces cerevisiae
Source: Enrichr library PPI Hub Proteins
Set type: proteins that physically interact with the named protein or belong to its complex
Resource: http://amp.pharm.mssm.edu/X2K

Genes (216):
NOP10 EMC3 AGP3 ADD37 EFT1 IES1 GNA1 RRN5 DIP2 NSR1 ERR1 FMP27 VRG4 CLB2 RSM10 LRO1 ERG5 SEN34 MOB2 GPI13 KRE2 CTF8 NSE3 ATP7 RPA49
SRO9 PMC1 PEX8 GEP3 TIF4632 BRE2 HMX1 GFA1 PSD1 SIR2 SOL1 THI4 PET9 SOL2 ENO1 ASP1 TRE1 IES4 RAS2 NGG1 DBP2 HOR7 TAF3 SOG2 ABD1
YKU80 SMC4 DSE1 WDR48 STE50 SEC1 SNO4 PAT1 MTQ1 OTU1 SNO1 BUD27 CIS1 CUP9 PAP2 LSM8 COX11 NDD1 HCM1 YUH1 SHQ1 STP1 MNE1 TIF4631 MRPL10
COS6 IDP2 FPR3 PRY1 EXG1 GET4 PRP43 NTA1 PUF6 GUS1 GAB1 EOS1 ADH6 ALR1 CAT2 RER2 NNF2 SWI5 BDH1 TIM50 TSC10 MBP1 CSNK1E PHO91 SPT10
TRS130 TIM44 THI11 REX4 KNH1 HPT1 MRPL13 DOG2 ATG22 RAD28 HNT3 CLC1 GAR1 TAF5 ADH3 HXT14 TIR2 YRA1 RRN3 GTS1 PAR32 ARX1 KIN3 MET30 GCS1
STR3 SWD2 MLC1 TIS11 MCR1 CDD1 NFS1 FOL1 ACF4 PHO87 UBC11 ERB1 ARC15 SSA1 CSNK2A1 SRL2 EFR3 BSP1 RTT102 DOP1 NFI1 PRE4 SIN3 SEC65 SWH1
TAF10 PAD1 SPS2 YEF3 ECM9 CTM1 PRM1 CAF20 TRX3 KAR2 GSP2 CEX1 MAD2 YIP5 NHP2 MED11 KAR1 PPX1 MRD1 RPL11A EAF5 GAS5 CPR4 BRE5 MRPL16
NAM2 BZZ1 NOP58 SRB2 TMN3 TIP41 ARR3 RGT2 TIF11 ASC1 THI22 ADH2 HST3 SIP5 TUL1 HOS2 RPG1 COQ9 CBF5 ADP1 SEH1 ECM33 VPS9 MRC1 NOP6
GPA2 MRH4 BUG1 VRP1 FRS2 PPE1 RVS161 NAS6 EDC3 POL3 MSC2 RPT1 PCF11 CIN5 CSL4 RVS167

Set: NAF1
